Organism: Homo sapiens
Source: Enrichr library Rare Diseases GeneRIF ARCHS4 Predictions
Set type: genes associated with a disease
Resource: https://www.ncbi.nlm.nih.gov/gene/about-generif

Genes (200):
ABR, ACP2, ACP5, ACTN1, AL513122.2, ALCAM, ANXA11, APLP2, ARHGAP31, ARHGEF10L, ARHGEF11, ARHGEF17, ARL8A, ATRN, BCL2L2, BMP1, BOK, C1QA, C1QC, C3, CAPNS1, CD14, CD151, CD163, CD276,
CD68, CD81, CDC42BPB, CDC50A, CEBPB, CHMP4B, CHPF, CHPF2, CKAP4, CLCN7, CLIP2, CMKLR1, CNOT12, COL16A1, COL4A2, COL6A1, COL6A2, CSF1R, CTIF, CTSB, CTSD, CTSL, CTSZ, CUEDC1, CYB5R3,
CYFIP1, DNAJC5, EFEMP2, EHD2, EMILIN1, ENG, EPAS1, FAM20C, FCGRT, FKBP10, FN1, FPR3, GAA, GAS6, GNAI2, GNS, GRINA, GRN, H6PD, HDLBP, HEXB, HMOX1, HTRA1, IL13RA1, INF2,
ITGB5, KIAA0930, KIF1C, KIFC3, LAMB1, LAMB2, LAMC1, LAMP1, LASP1, LHFPL2, LMNA, LRP1, LRP10, LTBP2, MAN2B1, MAP3K6, MAP7D1, MEGF8, MERTK, METRNL, MGAT1, MGAT4B, MINK1, MMP14, MMP2,
MMP9, MRAS, MRC2, MVP, MXRA7, MXRA8, MYH9, MYO1C, NAGLU, NBL1, NDST1, NFE2L1, NIBAN2, NID1, NOMO1, NOMO2, NUCB1, OLFML2B, OS9, OSMR, PARVA, PDGFRB, PDXK, PHLDA3, PHLDB1,
PI4K2A, PIP5K1C, PLD3, PLEKHM2, PLEKHO2, PLOD1, PLOD3, PLXNB2, PLXND1, PNPLA6, PPARD, PPP1R12C, PSAP, PXDC1, RAB11FIP5, RAB5C, RAB7B, RAPGEF1, RCN3, RNH1, RPS6KA2, RRAS, RRBP1, SCARF2, SDF4,
SEC61A1, SELENON, SFXN3, SH3PXD2A, SH3PXD2B, SIRPA, SLAMF8, SLC12A4, SLC15A3, SLC16A3, SLC39A13, SLC39A7, SLCO2B1, SNX33, SNX9, SORBS3, SPHK1, SPSB1, SQSTM1, SRC, ST6GALNAC6, STEAP3, SURF4, TAOK2, TBC1D2B,
TBC1D9B, TFE3, TGFBR2, TGOLN2, TIMP2, TLN1, TMBIM1, TMEM127, TMEM184B, TMEM63B, TNS1, TNS2, TNS3, TOM1, TPCN1, TREM2, TRIM8, TSPAN4, TTYH3, UBTD1, VSIG4, WDR81, ZBTB4, ZC3H7B, ZCCHC24

Gene list: Amyloidosis Finnish type
